Pathway: IL 5 signaling pathway
Species: Rattus norvegicus
Database: Wikipathways, Enrichment Map gene sets
Identifier: WP44

Genes (58):
Ptk2b Mapk9 Il5ra Hras Shc2 Raf1 Sox4 Rps6ka1 Alox5 Ptpn6 Socs1 Jun Pik3cg Ptpn11 Syk Sdcbp Crkl Btk Foxo3 Rap1gap Csf2rb Akt1 Il2rb Hck Elk1
Itgb2 Jak1 Hcls1 Unc119 Pik3r1 Nfkbia Prkcb Stat5b Pla2g4a Jak2 Atf2 Shc1 Gsk3a Bax Grb2 Prkcd Il5 Mapk3 Rac1 Mapk1 Stat5a Cdkn1b Stat3 Pik3r2 Pim1
Nfkb1 Map2k2 Mapk14 Sh2b2 Lyn Gsk3b Alox5ap Itgam
